Organism: Homo sapiens
Source: miEAA, miRWalk Organs mature

microRNAs (2):
- hsa-miR-21-5p
- hsa-miR-196a-5p

microRNA set: Esophagus
